Organism: Homo sapiens
Source: miEAA, NPInter mature

microRNAs (53):
hsa-miR-193b-3p, hsa-miR-595, hsa-miR-16-1-3p, hsa-miR-3163, hsa-miR-603, hsa-miR-1260b, hsa-miR-27a-3p, hsa-miR-518c-3p, hsa-miR-371a-3p, hsa-miR-4257, hsa-miR-326, hsa-miR-195-3p, hsa-miR-369-3p, hsa-miR-4310, hsa-miR-942-5p, hsa-miR-107, hsa-miR-616-3p, hsa-miR-1286, hsa-miR-1237-3p, hsa-miR-15a-3p, hsa-miR-506-3p, hsa-miR-6838-5p, hsa-miR-591, hsa-miR-214-3p, hsa-miR-424-3p,
hsa-miR-509-3-5p, hsa-miR-373-3p, hsa-miR-495-3p, hsa-miR-655-3p, hsa-miR-497-3p, hsa-miR-3148, hsa-miR-1224-3p, hsa-miR-532-3p, hsa-miR-323a-3p, hsa-miR-15b-3p, hsa-miR-223-3p, hsa-miR-2054, hsa-miR-374b-3p, hsa-miR-1321, hsa-miR-1910-5p, hsa-miR-1179, hsa-miR-505-3p, hsa-miR-103a-2-5p, hsa-miR-1248, hsa-miR-1303, hsa-miR-330-3p, hsa-miR-761, hsa-miR-27b-3p, hsa-miR-3192-5p, hsa-miR-4291,
hsa-miR-1260a, hsa-miR-124-3p, hsa-miR-149-3p

microRNA set: RASSF5
